GO Cellular Component Annotations 2023
Organism: Homo sapiens
Source: Harmonizome
curated annotations of genes with cellular components

ATF1, ATF4 (ATF1-ATF4 transcription factor complex)
CEBPA, CEBPB (C/EBP complex)
ITGA1, ITGB1 (integrin alpha1-beta1 complex; An integrin complex that comprises one alpha1 subunit and one beta1 subunit. (Gene Ontology, GO_0034665))
ITGAV, ITGB5 (integrin alphav-beta5 complex; An integrin complex that comprises one alphav subunit and one beta5 subunit. (Gene Ontology, GO_0034684))
ACTB, KPTN (postsynaptic actin cytoskeleton)
ITGA3, ITGB1 (integrin alpha3-beta1 complex; An integrin complex that comprises one alpha3 subunit and one beta1 subunit. (Gene Ontology, GO_0034667))
ING2, NFYA, NFYB, NFYC (CCAAT-binding factor complex; A heteromeric transcription factor complex that binds to the CCAAT-box upstream of promoters; in Saccharomyces it activates the transcription of genes in response to growth in a nonfermentable carbon source; consists of four known subunits: HAP2, HAP3, HAP4 and HAP5. (Gene Ontology, GO_0016602))
GTF2E1, GTF2E2 (transcription factor TFIIE complex; A transcription factor which in humans consists of a complex of two alpha and two beta chains. Recruits TFIIH to the initiation complex and helps activate both RNA polymerase II and TFIIH. (Gene Ontology, GO_0005673))
ACVR1, ACVRL1, BMP2, HJV (BMP receptor complex; A protein complex that acts as a receptor for bone morphogenetic proteins (BMPs); a homo- or heterodimer of type I and/or type II BMP receptor subunits. (Gene Ontology, GO_0070724))
EIF1, EIF1AX, EIF2S1 (eukaryotic 48S preinitiation complex; A protein complex composed of the small ribosomal subunit, eIF3, eIF1A, methionyl-initiatior methionine and a capped mRNA. The complex is initially positioned at the 5'-end of the capped mRNA. (Gene Ontology, GO_0033290))
ITGA8, ITGB1 (integrin alpha8-beta1 complex; An integrin complex that comprises one alpha8 subunit and one beta1 subunit. (Gene Ontology, GO_0034678))
DHX29, EIF1, EIF1AX, EIF1B, EIF3H (eukaryotic 43S preinitiation complex; A protein complex composed of the 40S ribosomal subunit plus eIF1A, eIF3, and eIF2-GTP-bound methionyl-initiator methionine tRNA. (Gene Ontology, GO_0016282))
ITGAX, ITGB2 (integrin alphaX-beta2 complex; An integrin complex that comprises one alphaX subunit and one beta2 subunit. (Gene Ontology, GO_0034689))
CTPS1, CTPS2, TNK2 (cytoophidium; A subcellular filamentary structure where CTP synthase is compartmentalized in a range of organisms including bacteria, yeast, fruit fly, rat and human. (Gene Ontology, GO_0097268))
CD247, FCER1G, FCGR3A (Fc-gamma receptor III complex)
NOC2L (Noc1p-Noc2p complex; A heterodimer associated with 90S and 66S preribosomes. Predominantly, but not exclusively, nucleolar; involved in ribosomal large subunit biogenesis. (Gene Ontology, GO_0030690))
IGFBP6 (insulin-like growth factor binary complex; A complex of two proteins, which in animals is 50kDa and consists of the insulin-like growth factor (IGF) and one of the insulin-like growth factor binding protein-1 (IGFBP-1), -2 (IGFBP-2), -4 (IGFBP-4) and -6 (IGFBP-6). The complex plays a role in growth and development. (Gene Ontology, GO_0042568))
ITGA4, ITGB7 (integrin alpha4-beta7 complex; An integrin complex that comprises one alpha4 subunit and one beta7 subunit. (Gene Ontology, GO_0034669))
FCER1G, LILRA4, MS4A2 (Fc-epsilon receptor I complex; A protein complex composed of an Fc-epsilon RI alpha chain and an Fc-epsilon RI gamma chain dimer with or without an Fc-episilon RI beta chain and additional signaling components. The complex functions primarily as an activating receptor for IgE. (Gene Ontology, GO_0032998))
DEUP1, CCDC78, CEP152, PLK4, SASS6 (deuterosome; A spherical, electron dense, cytoplasmic structure that is involved in de novo assembly of centrioles. (Gene Ontology, GO_0098536))
MAP1A, MAP2 (dendritic branch; A dendrite arising from another dendrite. (Gene Ontology, GO_0044307))
ERCC1, ERCC4, XPA (nucleotide-excision repair factor 1 complex; One of several protein complexes involved in nucleotide-excision repair; possesses DNA damage recognition and endodeoxynuclease activities. In S. cerevisiae, it is composed of Rad1p, Rad10p, and Rad14p; in human the subunits are ERCC4/XPF, ERCC1 and XPA, respectively. (Gene Ontology, GO_0000110))
GTF2F1, GTF2F2 (transcription factor TFIIF complex; A general transcription initiation factor which in humans consists of a heterodimer of an alpha and a beta subunit. Helps recruit RNA polymerase II to the initiation complex and promotes translation elongation. (Gene Ontology, GO_0005674))
PTPN18, ZFP36L1, ZFP36L2 (transcription factor TFIIIB complex; A transcription factor complex that is involved in regulating transcription from RNA polymerase III (Pol III) promoters. TFIIIB contains the TATA-binding protein (TBP) and two Pol III-specific proteins, B'' and BRF. (Gene Ontology, GO_0000126))
ADAR, RBMX, UPF1 (supraspliceosomal complex; Multicomponent complex of RNA and proteins that is composed of four active spliceosomes, termed native spliceosomes, connected to each other by the pre-mRNA. The supraspliceosome is the nuclear machine where the pre-mRNA processing takes place, like the 5'-end capping, 3'-end cleavage, splicing and editing. (Gene Ontology, GO_0044530))
AFF1, AFF2, AFF3, AFF4 (super elongation complex; A heterodimeric protein complex that acts as an RNA polymerase II elongation factor; the complex is conserved from yeast to humans, and is present in S. pombe, but absent from S. cerevisiae. (Gene Ontology, GO_0032783))
CSTF1 (mRNA cleavage stimulating factor complex; A protein complex required for mRNA cleavage but not for poly(A) addition. (Gene Ontology, GO_0005848))
ELOA, ELOB, ELOC (elongin complex; A transcription elongation factor complex that suppresses RNA polymerase II pausing, and may act by promoting proper alignment of the 3'-end of nascent transcripts with the polymerase catalytic site. Consists of a transcriptionally active Elongin A subunit (abut 100 kDa)and two smaller Elongin B (about 18 kDa) and Elongin C (about 15 kDa)subunits. (Gene Ontology, GO_0070449))
MCU, MCUB, MICU1, MICU2, MICU3, SMDT1 (uniplex complex; A calcium channel complex in the mitochondrial inner membrane capable of highly-selective calcium channel activity. Its components include the EF-hand-containing proteins mitochondrial calcium uptake 1 (MICU1) and MICU2, the pore-forming subunit mitochondrial calcium uniporter (MCU) and its paralog MCUb, and the MCU regulator EMRE. (Gene Ontology, GO_1990246))
TNC, TNN, TNR, TNXB (tenascin complex)
